Organism: Drosophila melanogaster
Source: Alliance of Genome Resources disease annotations
Evidence codes: IEA electronic annotation

Associated genes (1):
- sens-2 (senseless-2): marker via orthology, IEA based on GFI1B (Hsa)

Disease: erythroleukemia
An acute erythroid leukemia characterized by the presence of at least 50% erythroid precursors and at least 20% myeloblasts in the bone marrow.
Identifier: DOID:0080916
Synonyms: Acute Erythroblastic Leukemia; acute erythroblastic leukemias; acute myeloid leukemia, M6; Di Guglielmo's Disease; Di Guglielmo Disease; Di Guglielmos Disease
Parent terms: is a myeloid neoplasm; is a acute erythroid leukemia
